Organism: Homo sapiens
Source: miEAA, miRBase Seed family mature

microRNAs (1):
- hsa-miR-4733-5p

microRNA set: AUCCCAA
